Organism: Canis lupus familiaris
Source: miRDB v6.0
Method: targets predicted by MirTarget, scored from 50 to 100; a score above 80 is most likely real

Predicted targets, score 80 to 90 (63):
ABCE1, ABHD10, ADAMTS6, ANTXR2, ATP1B4, C1QTNF6, CA3, CEP68, COL11A1, COL22A1, CREB5, CYB5R1, DDRGK1, DGKD, DOLPP1, DPYSL5, ELF2, ERGIC2, FAM193B, FEM1B, FUBP1, GCSH, GJC3, GTF3C4, IFI30,
IMMP2L, INTS14, LOC102153214, LOXL2, LPL, MAPRE1, MCL1, MORF4L2, NAV1, NFIA, NKAPL, PALM, PAN2, PMP22, POGLUT2, PPIC, PXYLP1, RARB, RLF, SAMTOR, SGK1, SLC9C2, SMIM17, SPARC, SPPL2B,
SYT16, TARBP1, TFAP2C, TFEB, TIMM8B, TMEM178B, TNFRSF1A, TRIM63, ZBTB5, ZFP36L1, ZHX3, ZNF469, ZNF512B

Predicted targets, score 90 to 100 (40):
- FBN1 (fibrillin 1)
- COL2A1 (collagen type II alpha 1 chain)
- NAV3 (neuron navigator 3)
- HMCN1 (hemicentin 1)
- SH3PXD2A (SH3 and PX domains 2A)
- PDIK1L (PDLIM1 interacting kinase 1 like)
- ZNF346 (zinc finger protein 346)
- CMSS1 (cms1 ribosomal small subunit homolog)
- FAM241A (family with sequence similarity 241 member A)
- LOC611215 (eukaryotic translation initiation factor 4E type 2-like)
- ROBO1 (roundabout guidance receptor 1)
- HBP1 (HMG-box transcription factor 1)
- COL3A1 (collagen type III alpha 1 chain)
- VEGFA (vascular endothelial growth factor A)
- MAP6 (microtubule associated protein 6)
- MFAP3 (microfibril associated protein 3)
- ZMYM2 (zinc finger MYM-type containing 2)
- SLC5A8 (solute carrier family 5 member 8)
- ADAMTS17 (ADAM metallopeptidase with thrombospondin type 1 motif 17)
- IREB2 (iron responsive element binding protein 2)
- PURG (purine rich element binding protein G)
- CCNT2 (cyclin T2)
- DHX57 (DExH-box helicase 57)
- NSD1 (nuclear receptor binding SET domain protein 1)
- ERCC6 (ERCC excision repair 6, chromatin remodeling factor)
- PARD3B (par-3 family cell polarity regulator beta)
- AKT3 (AKT serine/threonine kinase 3)
- BRWD3 (bromodomain and WD repeat domain containing 3)
- COL5A2 (collagen type V alpha 2 chain)
- LYSMD1 (LysM domain containing 1)
- NEXMIF (neurite extension and migration factor)
- COL15A1 (collagen type XV alpha 1 chain)
- NASP (nuclear autoantigenic sperm protein)
- EIF4E2 (eukaryotic translation initiation factor 4E family member 2)
- REST (RE1 silencing transcription factor)
- COL5A3 (collagen type V alpha 3 chain)
- TET2 (tet methylcytosine dioxygenase 2)
- KMT5C (lysine methyltransferase 5C)
- RAB30 (RAB30, member RAS oncogene family)
- STARD8 (StAR related lipid transfer domain containing 8)

Transcript models since retired from RefSeq, score 80 or more (183):
XM_014117576, XM_005638526, XM_014108244, XM_005636000, XM_005632302, XM_545371, XM_014111994, XM_014112975, XM_005635321, XM_014114884, XM_005627829, XM_005635201, XM_014117116, XM_005633934, XM_014114879, XM_005632028, XM_005619149, XM_014111599, XM_014106920, XM_014118255, XM_014121403, XM_014107177, XM_005621853, XM_014107640, XM_014115719,
XM_014119047, XM_014117217, XM_014109752, XM_014108722, XM_843488, XM_545466, XM_535503, XM_005640091, XM_014109753, XM_014119351, XM_005625347, XM_014119347, XM_014107553, XM_005632029, XM_014110962, XM_005641507, XM_005619169, XM_014112976, XM_014118854, XM_014117154, XM_005622157, XM_005631782, XM_014109756, XM_014106444, XM_014109378,
XM_014120226, XM_005633433, XM_005630214, XM_005632303, XM_014119062, XM_014117435, XM_005638474, XM_014111710, XM_014109751, XM_546859, XM_005636674, XM_005629564, XM_005619167, XM_005629738, XM_005616194, XM_014112989, XM_014112382, XM_014107636, XM_005631785, XM_014113733, XM_014122105, XM_014107642, XM_005621852, XM_014121404, XM_005629057,
XM_005622447, XM_005622592, XM_005635257, XM_005619168, XM_014113700, XM_849227, XM_014107635, XM_005640970, XM_014109750, XM_005633296, XM_005629410, XM_014106825, XM_547496, XM_014118429, XM_539791, XM_014108724, XM_014110961, XM_005641435, XM_014117153, XM_014117216, XM_014107641, XM_014118855, XM_005638752, XM_014113734, XM_532888,
XM_014107270, XM_014116665, XM_014114881, XM_014121402, XM_005638751, XM_003435234, XM_014121405, XM_014119049, XM_005635322, XM_014106319, XM_014111857, XM_014113735, XM_005631787, XM_005639833, XM_532635, XM_014109754, XM_014115248, XM_014118897, XM_005622448, XM_014110625, XM_014116839, XM_014107638, XM_014119805, XM_544814, XM_536508,
XM_005627328, XM_014122104, XM_014110036, XM_005624931, XM_014111856, XM_014114883, XM_850887, XM_535985, XM_014114885, XM_014114882, XM_014118822, XM_014114800, XM_014119048, XM_014113736, XM_014107637, XM_014110587, XM_005622209, XM_005625595, XM_003638950, XM_005640969, XM_005641438, XM_014115679, XM_005622446, XM_005640090, XM_014115955,
XM_014107634, XM_014117215, XM_005622595, XM_005635868, XM_005641194, XM_005624930, XM_014108912, XM_014113731, XM_005619165, XM_005625192, XM_541630, XM_003432525, XM_014108721, XM_537978, XM_014113732, XM_014107178, XM_005634516, XM_014121401, XM_014109973, XM_005633814, XM_014110588, XM_005617441, XM_014110050, XM_014114880, XM_005629889,
XM_014110589, XM_014114886, XM_005631784, XM_014108913, XM_005629178, XM_536371, XM_014119046, XM_005637483

microRNA: cfa-miR-29b
